# PMC6538535 F3

Organism: Homo sapiens
Source: Enrichr library PFOCR Pathways 2023
Set type: genes read from a pathway figure of a published paper
Resource: https://pfocr.wikipathways.org/

Genes (12):
MTOR, SST, BRAF, CDKN2C, KRAS, PRMT5, GAS1, SMAD3, CDKN1B, SOS1, AXIN2, JUND

Study: PMC6538535
